Organism: Mus musculus
Source: miEAA, GO Annotations indirect mature

microRNAs (13):
mmu-miR-669o-3p mmu-miR-362-5p mmu-miR-3112-5p mmu-miR-219a-5p mmu-miR-3069-5p mmu-miR-669a-3p mmu-miR-669a-3-3p mmu-miR-1264-3p mmu-miR-1958 mmu-miR-26a-5p mmu-miR-340-5p mmu-miR-376b-3p mmu-miR-5134-5p

microRNA set: multivesicular body-lysosome fusion (GO:0061763)
